Organism: Homo sapiens
Source: Enrichr library Rare Diseases GeneRIF ARCHS4 Predictions
Set type: genes associated with a disease
Resource: https://www.ncbi.nlm.nih.gov/gene/about-generif

Genes (200):
PACSIN3, YIPF7, TRIM54, CACNG1, SRPK3, HSPB2-C11orf52, FOXA1, ATP2A2, LMOD2, INPPL1, LRRC39, SPEG, TNNI2, CMYA5, AMOTL1, SRL, CA3, ANKRD23, TNNC1, AKT1S1, MFN2, HOXC4, TNNT1, MYBPC2, JPH1,
DYRK1B, NFIX, ATP2A1, HOXC10, ENO3, HSPB6, SMTNL1, TMEM52, ACTN3, USP13, CAVIN4, MYOT, PDLIM3, TNNC2, STYXL2, PPP1R3C, COQ8A, FZD1, TCAP, MYOZ1, HOXC11, STAC3, NFE2L1, RPL7P3, MYL1,
SMTNL2, BIN1, GAMT, TRDN, PFKM, CDC50B, CORO6, MSS51, TMOD4, MYPN, TBX2, RP11-766F14.2, LRRC14B, MYADML2, ADSS1, TSPAN9, FOXC1, MAZ, PTPA, KLHL38, PROB1, ACTA1, CLCN1, PRKACA, SETD7,
OBSCN, CACNA1S, DUSP29, CENPB, SGCA, SMYD1, LRRC20, FITM1, PEBP4, RPL3L, HDLBP, PFKFB1, CAND2, KDM5C, MEOX2, MYOM2, VGLL2, MYH1, TMEM38A, KCNJ12, SCN4A, CLUH, MYOZ3, HOXD4, KLHL40,
AKT2, SLC2A4RG, AKT1, DHRS7C, MYL11, APOBEC2, MACROD1, SHISA4, JAG2, PNMA5, MB, SIX1, PRRC2B, FYCO1, ANKRD52, OGDH, JPH2, MYF6, PRKAG3, NT5C1A, ART1, SMCO1, DCAF6, ASB10, ALPK3,
HSPB8, FHL1, TXLNB, FHL3, TBX1, NEB, PYGM, HOXD9, HOXD11, IRS4, RYR1, SEMA6C, PHKA1, PERM1, HOXA11, RBM24, HOXD1, SYNPO, KIF1C, ZNF703, CALML6, PGAM2, LDB3, ACTN2, CASQ1,
UCP3, YBX3, MYLK2, SOSTDC1, MYOM3, AC009336.19, UNC45B, EEF1A2, DKK2, NXPH4, GYS1, COX6A2, SLN, CACNB1, HJV, ASB2, CKM, TCEA3, HOXD13, TPM2, MYBPC1, PPDPFL, RP6-24A23.6, TAOK2, AMPD1,
HOXC12, MYOM1, SYPL2, MAST2, DVL1, CDK16, C10orf71, SGCG, KLHL41, PLPP7, SVIL, SH3BGR, RTN2, ZNF768, PGM1, HOXD8, SCN4B, FBP2, AGL, MYH2, EIF4G1, GTF3C1, DUSP13B, PPP1R3A, XIRP2

Gene list: Vertical talus congenital
